Organism: Homo sapiens
Source: ChEA3 tissue library, retina
Content: genes co-expressed with the factor in samples of this tissue

Co-expressed genes (300):
RP11-288K12.1, PHB1P19, RP11-420A21.1, RP11-117N2.2, OFD1P17, AC003080.4, SPDYE8, RP11-451F14.1, PHB1P12, HTR1DP1, RP11-211A18.2, NDUFA3P2, ATP5PDP4, RP11-8L18.3, AMZ1, HNRNPA1P68, RP1-145M24.1, RNF32, MRPS6P2, RPS20P15, ARF1P2, RP11-201O14.1, EEF1B2P7, RP11-239C9.1, DUTP2,
RPL23AP50, KNOP1P2, RP11-201O14.2, NUTM2B, RP11-211A18.1, RP11-275F13.3, RP11-161H23.10, AC124914.3, RP11-2J18.1, RP11-102M11.1, RP11-479F13.1, PDHA1P1, HSPA8P15, GJB7, PHKA1P1, RP11-767L7.1, GPR52, RBM17P2, RP13-1056D16.2, RP11-473O4.1, ETF1P2, AC016549.1, RP11-575G13.2, YRDCP2, TATDN1P1,
RPS16P5, OR7E126P, RP11-274J7.3, HSPE1P13, RP11-160A9.3, RP11-330C7.3, RP11-829H16.5, CTD-2179L22.1, ZNF652P1, RP11-24B13.2, STAG3L1, RP11-767L7.2, HMGB3P9, YRDCP1, HMGN1P8, AC018442.1, ATP6V0E1P1, RP11-182I10.2, AP004290.1, RP11-812I20.2, RPS20P4, PSMA2P1, SUGT1P2, AC012066.1, RP11-474D14.2,
RP4-597J3.1, RP11-397P13.6, AC097721.1, ATP8A2P2, ATP5PBP1, KRT18P31, AC021876.4, RP11-17G11.1, ELOBP4, COX6CP14, TP73, RP11-101O6.2, RNF148, NUTM2G, CNTF, AC104058.1, POLR3DP1, RP11-603K19.1, RP11-767N6.2, RP11-731D1.1, NUDT13, ZFP69B, AP004289.1, NSRP1P1, TATDN2P2,
RPS15AP16, PPP1R8P1, RP1-224A6.8, RAB5CP1, PGAM1P11, CNTNAP3P2, RP4-591B8.2, RP11-305O4.2, ANAPC10P1, RP11-95I19.2, SLC25A6P3, POM121L7P, HMGB1P19, RP11-677M14.6, SPDYE6, POU5F1P5, RP11-680L20.1, RLIMP1, RP11-288H12.3, PDZK1P1, RP11-320P11.1, SPDYE1, CTC-329H14.1, RP11-631M6.3, MAPK6P3,
RP11-351O1.4, RP11-312B8.2, RP11-1070A24.1, CCNJP2, CTD-2566J3.2, PARP8, AP004289.2, PRMT1P1, RP11-451H23.1, RP4-800M22.2, CRIPTOP6, BLACE, RPL36AP41, PRSS48, RP1-308E4.1, HNRNPA1P49, RP11-495P10.10, FAM186B, NDUFA8P1, LAP3P1, GJA1P1, RP4-814D15.1, NOL9, CTD-2062A1.2, RP11-395P16.1,
RP4-728D4.3, SLFNL1, SHMT1P1, RP11-834C11.7, SETP5, RP11-1174L13.2, NUTM2D, RP11-532F6.2, RP11-709A23.2, RP11-188C12.2, AC079807.3, WDR70, RPL5P4, SRMP2, CTB-20D2.1, CTD-2568A17.1, AP000662.9, MMP17, RP11-646D13.1, RP4-560B9.6, NDUFB10P2, PHB1P2, CTD-2083E4.5, AC003989.4, RP11-475E11.2,
RP11-214J9.1, RP11-317B17.4, CTB-2L9.1, AK3P5, CTD-3236F5.1, RP3-355L5.3, POU5F1P4, DIO1, FGFR4, RP4-635A23.3, RP11-697N18.3, RP3-472M2.2, MRPL57P8, RP11-665C16.1, RP11-30L15.4, RP1-261D10.1, RP11-21M7.2, ENPP7P12, PHKG1, RP11-333E13.2, RP11-407P15.1, RP5-1173P7.1, RBM17P3, RP3-348I23.3, RP11-363H12.1,
AC004893.10, CEP72, RP11-397P13.7, RP11-384B12.3, NANOGP5, RP11-173G21.1, BEND3P3, KIF24, AC104978.1, RP11-216N14.7, RP11-129B9.2, DAQB-143M3.10, TMEM14EP, B3GALNT1P1, BCAS2P2, AC129778.2, SPDYE9, ZNF239, RP11-5P18.1, RP11-686G8.1, SRP72P2, RP11-775J23.2, NDUFAB1P1, RPL7P7, STIL,
AC012358.4, H2AZP4, HSPE1P27, GTF2H2C, RP11-346C16.1, SMARCE1P1, AC069213.4, ST13P14, NONOP2, RP11-506H20.2, HSPE1P11, CHMP4BP1, HIGD1AP17, RPL7P25, RP11-393I2.2, RP11-235P11.1, NDUFB9P1, RP11-124L9.1, TAS2R18P, TRRAP, RWDD4P1, RP11-383B24.3, RPL34P6, RP11-797J4.1, RP11-205A8.3,
ZBTB8OSP1, BTBD18, ABTB2, RPS15AP10, RP4-800G7.3, HNRNPRP1, SUMO2P8, NUTM2A, RP11-487E1.2, RP11-293K19.1, RP4-682C21.2, RP11-539G18.1, CTD-2110K23.1, RP11-687F6.4, RP11-351O1.3, NUP155, RP11-420B22.2, RP1-179N16.3, RIGI, CYCSP24, GGNBP1, TAF2, RP11-271C24.3, AC023271.1, AC007790.4,
RP5-849H19.2, TMX2P1, SPDYE2, TAS2R3, B4GALNT3, DRC10, ICE1, SPDYE17, RP11-456P18.2, RP11-491H9.4, RP11-474L11.5, TCL1B, RP11-274E6.1, ARPC4-TTLL3, MUTYH, RP11-337A23.5, RAB42, SDHDP2, RP11-592P9.3, CTA-313A17.2, RP13-39P12.2, ACRV1, RP11-330C7.4, DOCK4, RP11-355O1.7

Transcription factor: CCDC17 (coiled-coil domain containing 17)
